Organism: Homo sapiens
Source: Harmonizome dataset GO Biological Process Annotations 2023
Set type: biological process
Association: gene-biological process associations from curated gene annotations
Measurement: association by literature curation

Genes (14):
ABCB1, ADCY8, BMP10, CORO2B, CRHBP, DYRK3, EIF4G1, HAPSTR1, IL10, MACROH2A1, MYL1, OPRM1, SLC38A2, STOX1

Set: regulation of response to stress
Any process that modulates the frequency, rate or extent of a response to stress. Response to stress is a change in state or activity of a cell or an organism (in terms of movement, secretion, enzyme production, gene expression, etc.) as a result of a disturbance in organismal or cellular homeostasis, usually, but not necessarily, exogenous (e.g. temperature, humidity, ionizing radiation). (Gene Ontology, GO_0080134)
Link: http://amigo.geneontology.org/amigo/term/GO_0080134
